Somatotrope, Pituitary
Homo sapiens, CellMarker 2.0

Cell Ontology: CL:0002312
Papers: Single nucleus transcriptome and chromatin accessibility of postmortem human pituitaries reveal diverse stem cell regulatory mechanisms. Cell reports 2022 (PMID 35263594)
Tissue: Pituitary
Condition: normal

Marker genes (1):
- GH1 (growth hormone 1): experiment (PMID 35263594)
